# positive regulation of DNA biosynthetic process

Organism: Bos taurus
Source: Gene Ontology annotations
Aspect: biological process
Evidence codes: IEA electronic annotation

Any process that activates or increases the frequency, rate or extent of DNA biosynthetic process.

Genes annotated directly: involved in, IEA (6):
SMOC2 PDGFRB HGF PRKD2 FGF2 FGFR4

Further genes annotated to more specific terms (6):
RFC2, CHTF8, RFC3, POT1, PTGES3, HNRNPA1

Identifier: GO:2000573
Synonyms: positive regulation of DNA anabolism; positive regulation of DNA biosynthesis; positive regulation of DNA formation; positive regulation of DNA synthesis
Parent terms: is a positive regulation of macromolecule biosynthetic process; is a positive regulation of DNA metabolic process; is a regulation of DNA biosynthetic process
Regulates: positively regulates DNA biosynthetic process
Child terms with annotated genes: positive regulation of telomere maintenance via telomerase (3); positive regulation of DNA-directed DNA polymerase activity (3)
